circadian regulation of translation (GO:0097167)
Drosophila melanogaster, FlyEnrichr library GO Biological Process GeneRIF

Set type: genes linked to the term through PubMed papers that mention both

Genes (10):
192347 ap Atx2 Clk Crtc lncRNA:let7C me31B mir-276a per tim
